GO term: extrinsic component of omegasome membrane
Species: Canis lupus familiaris
Database: Gene Ontology annotations
Description: The component of the omegasome membrane consisting of gene products and protein complexes that are loosely bound to one of its surfaces, but not integrated into the hydrophobic region.
Identifier: GO:0097629
Synonyms: extrinsic to omegasome membrane
Parent terms: is a extrinsic component of organelle membrane; part of omegasome membrane
Aspect: cellular component
Evidence codes: IBA biological aspect of ancestor; IEA electronic annotation

Genes annotated directly (1):
- ATG14 (autophagy related 14): is active in, IBA | located in, IEA
